Organism: Homo sapiens
Source: Enrichr library DisGeNET
Set type: genes associated with a disease
Resource: https://www.disgenet.org

Genes (32):
- AAR2 (AAR2 splicing factor)
- ARSD (arylsulfatase D)
- B3GAT3 (beta-1,3-glucuronyltransferase 3)
- CCN1 (cellular communication network factor 1)
- CHDH (choline dehydrogenase)
- CHST3 (carbohydrate sulfotransferase 3)
- COL11A1 (collagen type XI alpha 1 chain)
- DSE (dermatan sulfate epimerase)
- DVL3 (dishevelled segment polarity protein 3)
- F2 (coagulation factor II, thrombin)
- F3 (coagulation factor III, tissue factor)
- F5 (coagulation factor V)
- FLCN (folliculin)
- G6PC3 (glucose-6-phosphatase catalytic subunit 3)
- GATA4 (GATA binding protein 4)
- GATA6 (GATA binding protein 6)
- HSPA9 (heat shock protein family A (Hsp70) member 9)
- LTBP4 (latent transforming growth factor beta binding protein 4)
- MAP3K7 (mitogen-activated protein kinase kinase kinase 7)
- MED13L (mediator complex subunit 13L)
- NKX2-5 (NK2 homeobox 5)
- NONO (non-POU domain containing octamer binding)
- NOTCH3 (notch receptor 3)
- NTF3 (neurotrophin 3)
- PHGDH (phosphoglycerate dehydrogenase)
- PLD1 (phospholipase D1)
- PPP1CB (protein phosphatase 1 catalytic subunit beta)
- STAMBP (STAM binding protein)
- TALDO1 (transaldolase 1)
- TKT (transketolase)
- TSFM (Ts translation elongation factor, mitochondrial)
- VWF (von Willebrand factor)

Gene set: Foramen Ovale, Patent
